microRNA set: Brain
Species: Homo sapiens
Database: miEAA, miRWalk Organs mature

microRNAs (62):
- hsa-miR-125b-5p
- hsa-miR-185-5p
- hsa-miR-200a-3p
- hsa-miR-125a-5p
- hsa-miR-483-5p
- hsa-miR-802
- hsa-miR-96-5p
- hsa-miR-222-3p
- hsa-miR-19b-3p
- hsa-miR-10a-5p
- hsa-miR-15a-5p
- hsa-miR-383-5p
- hsa-miR-128-3p
- hsa-miR-29b-3p
- hsa-miR-107
- hsa-miR-199b-5p
- hsa-miR-106a-5p
- hsa-miR-9-5p
- hsa-miR-24-1-5p
- hsa-miR-1258
- hsa-miR-153-3p
- hsa-let-7b-5p
- hsa-miR-132-3p
- hsa-miR-1-3p
- hsa-miR-320a-3p
- hsa-miR-200b-3p
- hsa-miR-509-3p
- hsa-miR-34a-5p
- hsa-let-7d-5p
- hsa-miR-20a-5p
- hsa-miR-146a-5p
- hsa-miR-146b-3p
- hsa-miR-326
- hsa-miR-9-3p
- hsa-miR-296-5p
- hsa-miR-182-5p
- hsa-miR-219a-5p
- hsa-miR-106b-5p
- hsa-miR-29c-3p
- hsa-miR-26a-5p
- hsa-miR-18a-5p
- hsa-miR-429
- hsa-miR-758-3p
- hsa-miR-15b-5p
- hsa-miR-130a-3p
- hsa-miR-373-3p
- hsa-miR-221-3p
- hsa-miR-205-5p
- hsa-miR-17-5p
- hsa-miR-124-3p
- hsa-miR-137-3p
- hsa-miR-7-5p
- hsa-miR-16-1-3p
- hsa-miR-155-5p
- hsa-let-7a-5p
- hsa-miR-151a-3p
- hsa-let-7d-3p
- hsa-miR-195-5p
- hsa-miR-29a-3p
- hsa-miR-183-5p
- hsa-miR-21-5p
- hsa-miR-433-3p
